# BH3 domain binding

Organism: Homo sapiens
Source: Gene Ontology annotations
Aspect: molecular function
Evidence codes: IDA direct assay; IEA electronic annotation; IMP mutant phenotype; IPI physical interaction

Binding to a BH3 protein domain, present in Bcl-2 family members. The BH3 domain is a potent death domain and has an important role in protein-protein interactions and in cell death.

Genes annotated directly (6):
- BAX (BCL2 associated X, apoptosis regulator): enables, IPI with PMAIP1 PMID:15705586; IPI with BID PMID:17052454; IDA PMID:21199865
- BCL2 (BCL2 apoptosis regulator): enables, IPI with BAX PMID:9111042; IPI with BAK1 PMID:9111042
- BCL2L1 (BCL2 like 1): enables, IPI with BAK1 PMID:15901672; IPI with HEBP2 PMID:21639858
- IRGM (immunity related GTPase M): enables, IMP (has input BECN1) PMID:25891078
- MCL1 (MCL1 apoptosis regulator, BCL2 family member): enables, IPI with BID PMID:21036904; IPI with BAK1 PMID:21036904; IEA
- RACK1 (receptor for activated C kinase 1): enables, IDA (has input BCL2L1) PMID:20541605

Identifier: GO:0051434
Parent terms: is a BH domain binding; is a death domain binding
